Organism: Homo sapiens
Source: DSigDB
Evidence: kinase inhibitor profiling, Kinome Scan panel

Targets (27):
- AKT3 (AKT serine/threonine kinase 3): Kd 1000.0 nM
- CILK1 (ciliogenesis associated kinase 1): Kd 680.0 nM
- CLK1 (CDC like kinase 1): Kd 510.0 nM
- CLK2 (CDC like kinase 2): Kd 430.0 nM
- DYRK1A (dual specificity tyrosine phosphorylation regulated kinase 1A): Kd 160.0 nM
- DYRK1B (dual specificity tyrosine phosphorylation regulated kinase 1B): Kd 1000.0 nM
- FLT3 (fms related receptor tyrosine kinase 3): Kd 72.0 nM; Kd 40.0 nM; Kd 420.0 nM; Kd 250.0 nM
- GSK3B (glycogen synthase kinase 3 beta): Kd 8.3 nM
- HIPK1 (homeodomain interacting protein kinase 1): Kd 1000.0 nM
- HIPK2 (homeodomain interacting protein kinase 2): Kd 720.0 nM
- MAPK15 (mitogen-activated protein kinase 15): Kd 76.0 nM
- MYLK4 (myosin light chain kinase family member 4): Kd 230.0 nM
- PIM1 (Pim-1 proto-oncogene, serine/threonine kinase): Kd 200.0 nM
- PIM2 (Pim-2 proto-oncogene, serine/threonine kinase): Kd 870.0 nM
- PRKACA (protein kinase cAMP-activated catalytic subunit alpha): Kd 330.0 nM
- PRKACB (protein kinase cAMP-activated catalytic subunit beta): Kd 590.0 nM
- PRKCD (protein kinase C delta): Kd 25.0 nM
- PRKCE (protein kinase C epsilon): Kd 8.9 nM
- PRKCH (protein kinase C eta): Kd 46.0 nM
- PRKCQ (protein kinase C theta): Kd 36.0 nM
- PRKG2 (protein kinase cGMP-dependent 2): Kd 170.0 nM
- RPS6KA2 (ribosomal protein S6 kinase A2): Kd 220.0 nM
- RPS6KA3 (ribosomal protein S6 kinase A3): Kd 87.0 nM
- RPS6KA5 (ribosomal protein S6 kinase A5): Kd 370.0 nM
- RPS6KA6 (ribosomal protein S6 kinase A6): Kd 25.0 nM
- STK17A (serine/threonine kinase 17a): Kd 760.0 nM
- TLK1 (tousled like kinase 1): Kd 510.0 nM

Compound: LY-317615
